GO term: TMEM240-body
Species: Bos taurus
Database: Gene Ontology annotations
Description: A multilamellar subcellular structure formed in the cytoplasm of developing neuron, composed of Tmem240 and Emd proteins.
Identifier: GO:0160045
Synonyms: T240-body
Parent terms: is a intracellular membrane-bounded organelle
Aspect: cellular component
Evidence codes: IEA electronic annotation

Genes annotated directly (1):
- TMEM240 (transmembrane protein 240): located in, IEA
